Organism: Danio rerio
Source: Alliance of Genome Resources disease annotations
Evidence codes: IEA electronic annotation

Associated genes (64):
- akt1 (AKT serine/threonine kinase 1): marker via orthology, IEA based on AKT1 (Hsa)
- apoa1a (apolipoprotein A1a): marker via orthology, IEA based on APOA1 (Hsa)
- apoa1b (apolipoprotein A1b): marker via orthology, IEA based on APOA1 (Hsa)
- brd4 (bromodomain containing 4): implicated via orthology, IEA based on BRD4 (Hsa)
- ccr11.1 (chemokine (C-C motif) receptor 11.1): marker via orthology, IEA based on CCR3 (Hsa)
- cflara (CASP8 and FADD like apoptosis regulator a): marker via orthology, IEA based on CFLAR (Hsa)
- chia.1 (chitinase, acidic.1): marker via orthology, IEA based on CHIT1 (Hsa)
- chia.2 (chitinase, acidic.2): marker via orthology, IEA based on CHIT1 (Hsa)
- chia.3 (chitinase, acidic.3): marker via orthology, IEA based on CHIT1 (Hsa)
- chia.4 (chitinase, acidic.4): marker via orthology, IEA based on CHIT1 (Hsa)
- chia.5 (chitinase, acidic.5): marker via orthology, IEA based on CHIT1 (Hsa)
- crlf2 (cytokine receptor like factor 2): marker via orthology, IEA based on CRLF2 (Hsa)
- cxcl14 (C-X-C motif chemokine ligand 14): marker via orthology, IEA based on CXCL14 (Hsa)
- ddr1 (discoidin domain receptor tyrosine kinase 1): implicated via orthology, IEA based on Ddr1 (Rno) | marker via orthology, IEA based on DDR1 (Hsa)
- dre-mir-184-1 (microRNA 184): marker via orthology, IEA based on MIR184 (Hsa)
- ehmt2 (euchromatic histone lysine methyltransferase 2): implicated via orthology, IEA based on EHMT2 (Hsa)
- ep300a (EP300 lysine acetyltransferase a): implicated via orthology, IEA based on Ep300 (Rno) | marker via orthology, IEA based on EP300 (Hsa)
- ep300b (EP300 lysine acetyltransferase b): marker via orthology, IEA based on EP300 (Hsa) | implicated via orthology, IEA based on Ep300 (Rno)
- f3a (coagulation factor III, tissue factor a): marker via orthology, IEA based on F3 (Hsa)
- f3b (coagulation factor III, tissue factor b): marker via orthology, IEA based on F3 (Hsa)
- fgfr2 (fibroblast growth factor receptor 2): marker via orthology, IEA based on FGFR2 (Hsa)
- fosl2 (FOS like 2, AP-1 transcription factor subunit): implicated via orthology, IEA based on Fosl2 (Mmu)
- hbaa1 (hemoglobin, alpha adult 1): marker via orthology, IEA based on HBA1 (Hsa), HBA2 (Hsa)
- hbaa2 (hemoglobin, alpha adult 2): marker via orthology, IEA based on HBA2 (Hsa)
- hbae1.1 (hemoglobin, alpha embryonic 1.1): marker via orthology, IEA based on HBA1 (Hsa)
- hbae4 (hemoglobin alpha embryonic-4): marker via orthology, IEA based on HBA1 (Hsa), HBA2 (Hsa)
- hbba1.2 (hemoglobin, beta adult 1.2): marker via orthology, IEA based on HBA2 (Hsa)
- hbba2 (hemoglobin, beta adult 2): marker via orthology, IEA based on HBB (Hsa)
- hsp70.1 (heat shock cognate 70-kd protein, tandem duplicate 1): implicated via orthology, IEA based on HSPA1A (Hsa), HSPA1B (Hsa), HSPA1L (Hsa)
- hsp70.3 (heat shock cognate 70-kd protein, tandem duplicate 3): implicated via orthology, IEA based on HSPA1A (Hsa), HSPA1B (Hsa), HSPA1L (Hsa)
- hsp70l (heat shock cognate 70-kd protein, like): implicated via orthology, IEA based on HSPA1A (Hsa), HSPA1B (Hsa), HSPA1L (Hsa)
- hspa1b (heat shock protein family A (Hsp70) member 1B): implicated via orthology, IEA based on HSPA1A (Hsa), HSPA1B (Hsa), HSPA1L (Hsa)
- il1rl1 (interleukin 1 receptor-like 1): marker via orthology, IEA based on IL1RL1 (Hsa)
- mapta (microtubule-associated protein tau a): implicated via orthology, IEA based on MAPT (Hsa)
- maptb (microtubule-associated protein tau b): implicated via orthology, IEA based on MAPT (Hsa)
- mhc2d8.45b1 (major histocompatibility complex class II d8.45b1): implicated via orthology, IEA based on HLA-DRB1 (Hsa)
- mhc2dab (major histocompatibility complex class II DAB gene): implicated via orthology, IEA based on HLA-DRB1 (Hsa)
- mhc2dbb (major histocompatibility complex class II DBB gene): implicated via orthology, IEA based on HLA-DRB1 (Hsa)
- mhc2dcb (major histocompatibility complex class II DCB gene): implicated via orthology, IEA based on HLA-DRB1 (Hsa)
- mhc2dgb (major histocompatibility complex class II DGB gene): implicated via orthology, IEA based on HLA-DRB1 (Hsa)
- mmp30 (matrix metallopeptidase 30): marker via orthology, IEA based on MMP3 (Hsa)
- nedd4l (NEDD4 like E3 ubiquitin protein ligase): implicated via orthology, IEA based on Nedd4l (Mmu)
- ntrk2a (neurotrophic tyrosine kinase, receptor, type 2a): marker via orthology, IEA based on NTRK2 (Hsa)
- ntrk2b (neurotrophic tyrosine kinase, receptor, type 2b): marker via orthology, IEA based on NTRK2 (Hsa)
- parp1 (poly (ADP-ribose) polymerase 1): marker via orthology, IEA based on PARP1 (Hsa)
- pot1 (protection of telomeres 1 homolog): implicated via orthology, IEA based on Pot1a (Mmu)
- ptgs2a (prostaglandin-endoperoxide synthase 2a): marker via orthology, IEA based on PTGS2 (Hsa)
- ptgs2b (prostaglandin-endoperoxide synthase 2b): marker via orthology, IEA based on PTGS2 (Hsa)
- roraa (RAR-related orphan receptor A, paralog a): marker via orthology, IEA based on RORA (Hsa)
- rorab (RAR-related orphan receptor A, paralog b): marker via orthology, IEA based on RORA (Hsa)
- serpine2 (serpin peptidase inhibitor, clade E (nexin, plasminogen activator inhibitor type 1), member 2): marker via orthology, IEA based on SERPINE2 (Hsa)
- setd2 (SET domain containing 2, histone lysine methyltransferase): implicated via orthology, IEA based on SETD2 (Hsa)
- si:cabz01093077.1 (si:cabz01093077.1): marker via orthology, IEA based on CCR3 (Hsa)
- si:ch211-226m16.2 (si:ch211-226m16.2): marker via orthology, IEA based on CHI3L1 (Hsa)
- slc40a1 (solute carrier family 40 member 1): marker via orthology, IEA based on SLC40A1 (Hsa)
- smad2 (SMAD family member 2): marker via orthology, IEA based on SMAD2 (Hsa)
- smad6a (SMAD family member 6a): marker via orthology, IEA based on SMAD6 (Hsa)
- smad6b (SMAD family member 6b): marker via orthology, IEA based on SMAD6 (Hsa)
- stat3 (signal transducer and activator of transcription 3 (acute-phase response factor)): marker via orthology, IEA based on STAT3 (Hsa)
- tert (telomerase reverse transcriptase): implicated via orthology, IEA based on TERT (Hsa)
- tfpia (tissue factor pathway inhibitor a): marker via orthology, IEA based on TFPI (Hsa)
- thbd (thrombomodulin): marker via orthology, IEA based on THBD (Hsa)
- tnfa (tumor necrosis factor a (TNF superfamily, member 2)): implicated via orthology, IEA based on Tnf (Mmu)
- tnfb (tumor necrosis factor b (TNF superfamily, member 2)): implicated via orthology, IEA based on Tnf (Mmu)

Disease: idiopathic pulmonary fibrosis
A pulmonary fibrosis that is characterized by scarring of the lung characterized by stiffness in the lungs and makes it difficult to breathe.
Identifier: DOID:0050156
Synonyms: cryptogenic fibrosing alveolitis; familial idiopathic pulmonary fibrosis; fibrocystic pulmonary dysplasia; fibrocystic pulmonary dysplasias; Idiopathic Fibrosing Alveolitis, Chronic Form; idiopathic pulmonary fibroses
Parent terms: is a autosomal dominant disease; is a pulmonary fibrosis
